# intestinal epithelium

Organism: Rattus norvegicus
Source: TISSUES (Jensen lab), knowledge channel; confidence from 1 to 5
Aspect: BrendaTissueOBO

The endodermally-derived epithelium of the intestine varies considerably, but the absorptive epithelium of small intestine is usually implied.

Genes annotated directly (3):
- Mamdc4 (MAM domain containing 4): confidence 4, UniProtKB-RC
- Muc2 (mucin 2, oligomeric mucus/gel-forming): confidence 4, UniProtKB-RC
- Rhbdl1 (rhomboid like 1): confidence 4, UniProtKB-RC

Further genes annotated to more specific terms (1):
- Nox1 (NADPH oxidase 1)

Identifier: BTO:0000781
Parent terms: is a epithelium; part of intestine
Child terms with annotated genes: colonic epithelium (1)
